cellular response to interleukin-3
Sus scrofa, Gene Ontology annotations

Any process that results in a change in state or activity of a cell (in terms of movement, secretion, enzyme production, gene expression, etc.) as a result of an interleukin-3 stimulus.

Identifier: GO:0036016
Synonyms: cellular response to IL-3
Parent terms: is a response to interleukin-3; is a cellular response to cytokine stimulus
Aspect: biological process
Evidence codes: IEA electronic annotation

Genes annotated directly (2):
- GSK3A (glycogen synthase kinase 3 alpha): involved in, IEA
- SH2B3 (SH2B adaptor protein 3): involved in, IEA
